Organism: Homo sapiens
Source: Enrichr library Rummagene signatures
Set type: gene sets mined from supplementary tables of open-access papers
Resource: https://rummagene.com/

Labelled down (52):
- GEM (GTP binding protein overexpressed in skeletal muscle)
- ABHD12B (abhydrolase domain containing 12B)
- TMCC3 (transmembrane and coiled-coil domain family 3)
- RXRG (retinoid X receptor gamma)
- SHB (SH2 domain containing adaptor protein B)
- BNIP3L (BCL2 interacting protein 3 like)
- PERM1 (PPARGC1 and ESRR induced regulator, muscle 1)
- E2F8 (E2F transcription factor 8)
- GHR (growth hormone receptor)
- CAMKK1 (calcium/calmodulin dependent protein kinase kinase 1)
- NPM1 (nucleophosmin 1)
- CFAP61 (cilia and flagella associated protein 61)
- SHTN1 (shootin 1)
- DPEP1 (dipeptidase 1)
- CSPG4 (chondroitin sulfate proteoglycan 4)
- CACNA1D (calcium voltage-gated channel subunit alpha1 D)
- GRK3 (G protein-coupled receptor kinase 3)
- OTUD7B (OTU deubiquitinase 7B)
- C1S (complement C1s)
- LDHA (lactate dehydrogenase A)
- UBAP1L (ubiquitin associated protein 1 like)
- CYGB (cytoglobin)
- SH3PXD2B (SH3 and PX domains 2B)
- FGF14 (fibroblast growth factor 14)
- ATP12A (ATPase H+/K+ transporting non-gastric alpha2 subunit)
- BIRC7 (baculoviral IAP repeat containing 7)
- LPL (lipoprotein lipase)
- TNS3 (tensin 3)
- LDB3 (LIM domain binding 3)
- PHYHIP (phytanoyl-CoA 2-hydroxylase interacting protein)
- MFAP2 (microfibril associated protein 2)
- GPC5 (glypican 5)
- BCL2A1 (BCL2 related protein A1)
- NFIB (nuclear factor I B)
- PLP1 (proteolipid protein 1)
- HES1 (hes family bHLH transcription factor 1)
- ISG20 (interferon stimulated exonuclease gene 20)
- APOLD1 (apolipoprotein L domain containing 1)
- UCN2 (urocortin 2)
- DDI2 (DDI proteasomal shuttling factor 2)
- PPARGC1A (PPARG coactivator 1 alpha)
- PER3 (period circadian regulator 3)
- PTGDS (prostaglandin D2 synthase)
- FCGR2A (Fc gamma receptor IIa)
- HPDL (4-hydroxyphenylpyruvate dioxygenase like)
- ASIP (agouti signaling protein)
- SLC5A4 (solute carrier family 5 member 4)
- TLCD4 (TLC domain containing 4)
- ARHGAP31 (Rho GTPase activating protein 31)
- TFEB (transcription factor EB)
- PI15 (peptidase inhibitor 15)
- CNDP1 (carnosine dipeptidase 1)

Set: PMC4595011-pgen.1005555.s002.xlsx-COMMON DOWN In 30kb-Gene Name
Study: PMC4595011
